# ELOVL4

Organism: Homo sapiens
Source: miEAA, miRTarBase mature

microRNAs (11):
- hsa-miR-19b-3p
- hsa-miR-21-5p
- hsa-miR-216a-5p
- hsa-miR-30b-5p
- hsa-miR-30c-5p
- hsa-miR-4793-5p
- hsa-miR-501-5p
- hsa-miR-5196-3p
- hsa-miR-548c-3p
- hsa-miR-6870-3p
- hsa-miR-7702
